microRNA set: STAM2
Species: Homo sapiens
Database: miEAA, miRTarBase mature

microRNAs (3):
hsa-miR-218-5p hsa-miR-34a-5p hsa-miR-744-5p
